GO term: negative regulation of opsin-mediated signaling pathway
Species: Gallus gallus
Database: Gene Ontology annotations
Description: The process of restoring the photoreceptor cell to its unexcited state after termination of the stimulus (photon).
Identifier: GO:0016059
Parent terms: is a regulation of opsin-mediated signaling pathway; is a negative regulation of response to external stimulus; is a negative regulation of G protein-coupled receptor signaling pathway
Regulates: negatively regulates G protein-coupled opsin signaling pathway
Aspect: biological process
Evidence codes: IEA electronic annotation

Genes annotated directly (2):
- ARR3 (arrestin 3): involved in, IEA
- GRK7 (G protein-coupled receptor kinase 7): involved in, IEA
